regulation of embryonic development
Homo sapiens, Harmonizome dataset GO Biological Process Annotations 2015

Any process that modulates the frequency, rate or extent of embryonic development. (Gene Ontology, GO_0045995)

Link: http://amigo.geneontology.org/amigo/term/GO:0045995
Set type: biological process

Genes (101):
RBM19, WNT5A, FZD1, WDPCP, RACK1, PTK7, HES7, NOCT, DVL3, MAP2K5, TGIF1, HNF1B, LAMA3, PHLDA2, SFRP1, TBX18, SNAI1, SFRP5, APOA1, NIPBL, WNT2, PRKACB, OSR2, IL1RN, SUFU,
PRKACA, HNF4A, NFE2L2, KLF4, PDGFB, TENM4, CTNNB1, LRP6, DMRT2, COL5A1, GDNF, COL5A2, INSR, LAMA4, CDK1, LHX1, WNT3A, NRK, OTX2, WNT4, LAMA5, BMPR1A, WNT2B, TBX2, PAX3,
FZD7, DUSP6, ADIPOQ, DVL1, FUZ, KDM1A, GPR161, NPHP3, SIX1, PLCB1, SOX17, NODAL, RNF207, RPS6KA6, SFRP2, DVL2, SCX, FGFR1, FZD2, LAMA1, SEC24B, E4F1, SEPTIN7, AMOT, CCSAP,
LFNG, MESP1, NOTCH1, CELSR1, FZD3, OSR1, TULP3, SULF1, WNT1, FOXA2, NKD1, GRHL3, IFT54, SIX4, BMP4, HES1, MYADM, BMP7, SHH, LAMA2, VANGL2, GATA3, NRARP, MAPK7, DKK1,
NR2C2
